Urb2
Mus musculus, miEAA, miRTarBase mature

microRNAs (13):
mmu-miR-290a-5p, mmu-miR-292a-5p, mmu-miR-3087-3p, mmu-miR-3110-5p, mmu-miR-3471, mmu-miR-466d-5p, mmu-miR-466i-5p, mmu-miR-466k, mmu-miR-466l-5p, mmu-miR-5125, mmu-miR-679-5p, mmu-miR-684, mmu-miR-881-3p
